Organism: Mus musculus
Source: Enrichr library MGI Mammalian Phenotype 2017
Set type: genes associated with a phenotype

Genes (94):
- Dcc (DCC netrin 1 receptor)
- Acvrl1 (activin A receptor, type II-like 1)
- Ahsp (alpha hemoglobin stabilizing protein)
- Aire (autoimmune regulator)
- Arid4a (AT-rich interaction domain 4A)
- Rad54l (RAD54 like (S. cerevisiae))
- Bcr (BCR activator of RhoGEF and GTPase)
- Birc6 (baculoviral IAP repeat-containing 6)
- Bmi1 (Bmi1 proto-oncogene, polycomb ring finger)
- Bnip3l (BCL2/adenovirus E1B interacting protein 3-like)
- Bub1b (BUB1B, mitotic checkpoint serine/threonine kinase)
- Cbfb (core binding factor beta)
- Cd34 (CD34 antigen)
- Cd44 (CD44 antigen)
- Cd9 (CD9 antigen)
- Cdh5 (cadherin 5)
- Cdk6 (cyclin dependent kinase 6)
- Cdkn1b (cyclin dependent kinase inhibitor 1B)
- Cebpa (CCAAT/enhancer binding protein alpha)
- Cebpb (CCAAT/enhancer binding protein beta)
- Cmklr1 (chemerin chemokine-like receptor 1)
- Crebbp (CREB binding protein)
- Diaph1 (diaphanous related formin 1)
- Dkc1 (dyskeratosis congenita 1, dyskerin)
- Dnase2a (deoxyribonuclease II alpha)
- E2f4 (E2F transcription factor 4)
- Elf4 (E74 like ETS transcription factor 4)
- Ern1 (endoplasmic reticulum to nucleus signalling 1)
- Esr1 (estrogen receptor 1 (alpha))
- Fasl (Fas ligand)
- Flt3 (FMS-like tyrosine kinase 3)
- Fubp1 (far upstream element (FUSE) binding protein 1)
- Gata1 (GATA binding protein 1)
- Gata2 (GATA binding protein 2)
- Gata3 (GATA binding protein 3)
- Gfi1 (growth factor independent 1 transcription repressor)
- Gp6 (glycoprotein 6 platelet)
- Hbb-b1 (hemoglobin, beta adult major chain)
- Hmgb3 (high mobility group box 3)
- Hoxb4 (homeobox B4)
- Hoxb6 (homeobox B6)
- Hprt1 (hypoxanthine phosphoribosyltransferase 1)
- Icmt (isoprenylcysteine carboxyl methyltransferase)
- Ikzf1 (IKAROS family zinc finger 1)
- Inpp5d (inositol polyphosphate-5-phosphatase D)
- Irf8 (interferon regulatory factor 8)
- Itga2b (integrin alpha 2b)
- Jak2 (Janus kinase 2)
- Jarid2 (jumonji and AT-rich interaction domain containing 2)
- Kat6a (K(lysine) acetyltransferase 6A)
- Kdm5a (lysine demethylase 5A)
- Kit (Kit proto-oncogene receptor tyrosine kinase)
- Kl (klotho)
- Kmt2a (lysine (K)-specific methyltransferase 2A)
- Kmt2e (lysine (K)-specific methyltransferase 2E)
- Kras (Kras proto-oncogene, GTPase)
- Lig1 (ligase I, DNA, ATP-dependent)
- Ly6a (lymphocyte antigen 6 family member A)
- Mcm9 (minichromosome maintenance 9 homologous recombination repair factor)
- Med1 (mediator complex subunit 1)
- Mef2c (myocyte enhancer factor 2C)
- Mib1 (MIB E3 ubiquitin protein ligase 1)
- Mir142hg (Mir142 host gene (non-protein coding))
- Mpl (Mpl proto-oncogene, thrombopoietin receptor)
- Myb (Myb proto-oncogene, transcription factor)
- Nfkb2 (nuclear factor of kappa light polypeptide gene enhancer in B cells 2, p49/p100)
- Nlk (nemo like kinase)
- Osmr (oncostatin M receptor)
- Pik3cg (phosphatidylinositol-4,5-bisphosphate 3-kinase catalytic subunit gamma)
- Rb1 (RB transcriptional corepressor 1)
- Rbl1 (RB transcriptional corepressor like 1)
- Relb (Relb proto-oncogene, NFKB subunit)
- Rpa1 (replication protein A1)
- Runx1 (runt related transcription factor 1)
- Runx2 (runt related transcription factor 2)
- Samd9l (sterile alpha motif domain containing 9-like)
- Sgpl1 (sphingosine phosphate lyase 1)
- Sipa1 (signal-induced proliferation associated gene 1)
- Slc19a2 (solute carrier family 19 (thiamine transporter), member 2)
- Slc20a1 (solute carrier family 20, member 1)
- Slc4a1 (solute carrier family 4 (anion exchanger), member 1)
- Smad5 (SMAD family member 5)
- Spi1 (Spi-1 proto-oncogene)
- Spred2 (sprouty-related EVH1 domain containing 2)
- Stag1 (STAG1 cohesin complex component)
- Tacc3 (transforming, acidic coiled-coil containing protein 3)
- Tek (TEK receptor tyrosine kinase)
- Tet2 (tet methylcytosine dioxygenase 2)
- Tgfbr3 (transforming growth factor, beta receptor III)
- Trp53 (transformation related protein 53)
- Txnrd2 (thioredoxin reductase 2)
- Ybx1 (Y box protein 1)
- Zbtb32 (zinc finger and BTB domain containing 32)
- Zfp36l2 (zinc finger protein 36, C3H type-like 2)

Gene list: MP:0002123 abnormal definitive hematopoiesis
